Disease: nuclear type mitochondrial complex I deficiency 30
Species: Homo sapiens
Database: Rat Genome Database disease ontology annotations
Description: A nuclear type mitochondrial complex I deficiency that has material basis in hemizygous mutation in the NDUFB11 gene on chromosome Xp11.3.
Identifier: DOID:0112098
Synonyms: MC1DN30
Parent terms: is a X-linked recessive disease; is a nuclear type mitochondrial complex I deficiency
Evidence codes: IAGP association of genotype and phenotype

Genes annotated directly (1):
- NDUFB11 (NADH:ubiquinone oxidoreductase subunit B11): IAGP from ClinVar; IAGP from OMIM; IAGP from ClinVar PMID:25741868; 1 more
